U0126
Homo sapiens, DGIdb

Targets (6):
- PIK3CA (phosphatidylinositol-4,5-bisphosphate 3-kinase catalytic subunit alpha): JAX-CKB
- BRAF (B-Raf proto-oncogene, serine/threonine kinase): CIViC, JAX-CKB
- RAF1 (Raf-1 proto-oncogene, serine/threonine kinase): CGI
- PTEN (phosphatase and tensin homolog): JAX-CKB
- FGFR3 (fibroblast growth factor receptor 3): JAX-CKB
- MAP2K1 (mitogen-activated protein kinase kinase 1): JAX-CKB
